Gene list: estrogen biosynthetic process
Species: Homo sapiens
Database: Harmonizome dataset GO Biological Process Annotations 2023
Description: The chemical reactions and pathways resulting in the formation of estrogens, C18 steroid hormones that can stimulate the development of female sexual characteristics. Also found in plants. (Gene Ontology, GO_0006703)
Link: http://amigo.geneontology.org/amigo/term/GO_0006703
Set type: biological process
Association: gene-biological process associations from curated gene annotations
Measurement: association by literature curation

Genes (8):
HSD17B7, HSD3B1, AKR1B15, HSD17B2, HSD17B11, HSD17B1, CYP19A1, HSD17B8
